# response to nitroglycerin

Organism: Mus musculus
Source: Gene Ontology annotations
Aspect: biological process
Evidence codes: IEA electronic annotation

Any process that results in a change in state or activity of a cell or an organism (in terms of movement, secretion, enzyme production, gene expression, etc.) as a result of a nitroglycerin stimulus.

Genes annotated directly (1):
- Tdo2 (tryptophan 2,3-dioxygenase): involved in, IEA

Identifier: GO:1904842
Synonyms: response to nitroglycerine; response to nitroglycerol; response to trinitroglycerin; response to trinitroglycerol
Parent terms: is a response to nitrogen compound; is a response to oxygen-containing compound
